Organism: Gallus gallus
Source: Gene Ontology annotations
Aspect: biological process
Evidence codes: IBA biological aspect of ancestor

Genes annotated directly (1):
- KNTC1 (kinetochore associated 1): involved in, IBA

GO term: protein localization to kinetochore involved in kinetochore assembly
Any protein localization to kinetochore that is involved in kinetochore assembly.
Identifier: GO:1903394
Synonyms: protein localisation to kinetochore involved in kinetochore assembly
Parent terms: is a protein localization to kinetochore; part of kinetochore assembly
